ENAH
Homo sapiens, Harmonizome dataset Pathway Commons Protein-Protein Interactions

enabled homolog (Drosophila).  (NCBI Entrez Gene Database, 55740)

Link: http://www.ncbi.nlm.nih.gov/gene/55740
Set type: interacting protein
Association: protein-protein associations from low-throughput or high-throughput protein-protein interaction data
Measurement: association by data aggregation

Genes (785):
YEATS4, RBBP4, NUP93, SHROOM3, PTBP3, TUBB3, HUWE1, TSG101, YY1, XRN2, SNRNP70, PUF60, SF3B3, COPA, PIK3R4, CHD3, OLA1, LRRC47, KAT8, ACIN1, XPO6, INTS13, SNRNP200, RPL19, KIF11,
ABI2, HIRA, EIF2S2, FANCI, TIAL1, INTS3, FAM117A, DDX42, SNRPB2, TUBGCP3, TPR, UNC45A, RPL4, AFG2A, MED12, G3BP2, SMARCC2, GTF3C2, PDCD6IP, SNX2, LAS1L, CAND1, PUM1, RALY, TUBB1,
MYH9, PSMD12, CCNA2, NUP107, PFKP, ARCN1, EXOC5, PPFIA1, SMARCE1, SQSTM1, EIF3G, DDX39B, KHDRBS1, FERMT1, THOC2, EXOC1, FAM53C, EIF4A1, THAP1, APBB1, NACC1, DDX3X, BCL7C, DEPDC7, TUBB,
PCNT, SUPT16H, ILK, UBL4A, PTBP1, HDAC2, MYBBP1A, SRSF11, WWOX, WDR33, FHOD1, PCF11, RBBP7, EXOC3, TNPO1, SRP54, CDKN2A, PTBP2, CKAP5, ACTR1A, ACTR2, ZYX, EIF2S1, AP1B1, TNFAIP2,
NCAPD2, ARGLU1, GCN1, ACTA1, DCTN2, BUB1B, RPS13, ANXA7, BCLAF1, GAPDH, ROBO4, CHD1L, NIPBL, RPS3, NBN, CCT2, RBM4, CDC16, MTA3, TUBGCP4, ZNF326, GTF2I, TRMT1L, EHMT1, KIF4A,
MAP2K7, RFX5, TRIM21, SRSF2, USP48, INTS1, TOX4, CCNB1, TCP1, USP24, TAF9, HNRNPR, ROCK1, CREBBP, RAD18, DNAJA1, SRP19, CTNNA1, EFTUD2, VRK1, SUMO1, POLR2A, INTS6, TECR, TMPO,
ERCC6L, SEC24C, ACTA2, DNM2, TWF1, PSMC2, SRSF5, PBRM1, CDK12, TUBA1C, DDX39A, AQR, GSPT1, MAP2K4, LUC7L2, HIC2, ATR, PAK4, MELK, TRIP12, GULP1, SYMPK, EPPK1, DDX21, SKI,
TAF12, METTL13, SCRIB, SMARCAD1, STAB1, COPG2, HSPA5, EHD1, NCOR2, MED16, MED12L, GNA14, SMCHD1, SNRNP40, TRAP1, TUBB4B, TTK, PSMC4, NCAPH, CHD8, COPS6, MED4, SRSF4, PPP2R1B, WDR6,
SF3A2, ETV6, KIFBP, DYNC1LI1, PUM2, U2SURP, PARVA, CSK, BZW2, YLPM1, SEC31B, BRD8, EPB41L3, SFI1, WDR5, TRRAP, FASN, PARP1, SMC1A, SMARCD1, MVP, CNOT1, HSP90AB1, CDC73, WAS,
CDC27, LMO7, STAT3, MDN1, SIN3A, SCAF8, BRD7, NCKAP1, NFIC, NUF2, EDC4, FIP1L1, CCT8, AP3B1, MLKL, JUP, ABI3, SRP72, TAF15, TLN2, DYNC1LI2, VASP, COPS4, PRKAR1A, PELP1,
RBM39, ECT2, MATR3, SIPA1L2, KPNA1, WIPF1, TAOK1, SMURF2, RIOK1, SEPTIN7, DIAPH1, CHD4, SART1, MAGED2, EXOC4, AKAP8, WASF2, BID, KPNA2, KPNB1, KANSL1, DNMBP, EHD4, DTYMK, NONO,
LIMS1, UBE2Q1, CCT3, GTF3C5, BUB1, SF3A3, ARHGEF2, IPO9, EEF1A1, GTF3C1, MAPK1, RBL2, DCTN1, DYRK1B, RUVBL2, ORC3, PSTPIP2, CHD7, RAE1, GLCCI1, ETF1, GTF3C4, SETX, BCAS2, UBE2S,
EIF2D, IPO5, TUBA4A, RBL1, HNRNPAB, CLASP1, WRNIP1, STK24, HDAC1, SNW1, RFC5, WIPF2, EIF4A2, SUPV3L1, SMN2, RNF169, ZC3HC1, PLK1, CDH1, BRD2, AHNAK, SNAPC4, NAT10, CSTF3, DCAF7,
PABPC1, SRSF1, MAP7, WAPL, RPL12, TAF5L, PRCC, DPF2, RBM15, HSPA6, ARAP1, MSH2, SEC23B, DDX46, PKN2, SYNCRIP, YWHAE, ABCF3, USP10, SHOC2, YBX3, SREK1, RNF2, HNRNPK, XPO5,
ANXA11, CTTN, RPS6KA4, RPL36, RPS14, TRIM28, MYO15B, ACTG1, RING1, KIF21A, DRG1, WIZ, RXRB, RPL31, RUVBL1, TRUB1, PSMD13, SMC4, SCYL2, TUFM, SEPTIN9, FEN1, ANAPC1, WDR18, TARDBP,
ACTBL2, DYNC1H1, ATM, MORF4L2, GTPBP4, UBA5, NRG1, KDM1A, HSPA12A, DDX19A, SMC2, HNRNPH1, SNRPD1, DDX47, BAIAP2, POGZ, MAGEE2, MTREX, LDLRAP1, LRRC40, TANC2, BAZ1A, SF3B1, PSMC5, USP11,
NUP37, TMOD3, EXOC2, SNRPD3, DNM1L, SPTBN1, RACGAP1, KMT2D, POLD1, HNRNPA2B1, EXOSC10, DDX19B, PURA, NUDT21, UPF2, THOC1, SFPQ, EIF2B4, RIF1, POLR2E, UMPS, EIF3H, ZNF638, ADNP, AFG2B,
EEFSEC, SHC1, DDX1, EIF4G2, DHX9, RPL23A, THRAP3, MAD1L1, CPSF2, XRCC6, CPSF7, SNRPA, INTS12, TP53, DOCK8, U2AF2, ABL1, CDC23, KIF2C, FYB1, U2AF1, EIF3L, EIF5B, BLM, FAT1,
POLR3D, CLINT1, SRSF3, GOLGB1, ABCD3, DHX8, TPX2, NCAPG, GTPBP1, RAVER1, DMAP1, FUBP1, PSMC1, PFN3, KTI12, HNRNPA3, GEMIN4, CAPG, NCOR1, PICALM, PDLIM7, NSF, OXSR1, MAP2K3, PCBP2,
ARFGEF2, MSH6, HSP90B1, DDX17, NPM1, PRKACA, SPEN, HLTF, HTATSF1, ARHGEF1, PSMC3, RNF130, VIM, PRPF8, CCT4, HNRNPA1, ORC2, MBD3, PRPF3, PFKM, RBM7, ANLN, ELF2, HAUS7, CCT7,
FAF1, RBM14, PFN1, SNX12, CTNNB1, CDC20, SMARCA5, MACF1, RPL24, CPSF1, PLEC, APBB1IP, ABCF1, DDX5, CCT5, INTS8, COPS5, CDK3, SF3B2, CAPZA1, PRPF6, TERF2IP, WASL, TES, TLN1,
MLH1, PSMD1, KIAA0232, PAK1, PCBP1, PPP6R3, SEH1L, RFC4, RAD21, VPS36, TBL1XR1, NELFB, GATAD2B, HSPA8, CTNND1, RBM45, PHGDH, EWSR1, LGALS3BP, HNRNPF, HSPD1, HIP1R, LRWD1, CARD10, HNRNPD,
DDX6, USP39, PPP1R3F, NUP155, PELO, PPM1D, HSP90AA1, HSPB1, ANAPC2, HELLS, PARP4, RPS19, SND1, EPS8L2, ANAPC7, PNN, ERCC1, STAG2, CYFIP2, RFC2, COPG1, PRPF19, DIAPH3, ARFIP1, DDX23,
NELFCD, LENG9, NUP153, POLR1C, ZBTB7C, PPP1CA, NUCLEOLIN, RPL22, CDK1, RBM10, EXOC7, YTHDC2, SMARCB1, RCOR1, BRD4, GNAS, SNRPA1, DIDO1, NF1, DDB1, DOCK2, SIPA1L1, RNF17, PFN2, CLP1,
EVL, PSMC6, UPF1, BZW1, NIBAN2, GMPS, PRPF40A, ILF2, MAP2K2, RPL13, LMNA, AURKA, PSMD3, IK, ACTG2, GPS2, HNRNPC, SRP68, CNOT10, XIRP1, IPO7, SF3B4, API5, NDC80, EBNA1BP2,
CHEK1, PPP2R1A, EP400, RFC3, DDX41, LZTS2, ACTB, CHERP, RBBP5, FOXK1, BABAM1, VPS51, SSUH2, TUBG1, CNOT3, TRIP13, CSE1L, EIF3E, GEMIN6, MYO10, DNAJC13, RANBP2, USO1, SUGT1, FANCD2,
CDKN2AIP, STAG1, UBE2M, EIF2S3, RPS18, RPL7A, HNRNPM, SENP3, CPNE3, MRE11, SMC3, GTF3C3, CDC5L, PWP1, EIF4A3, EIF3B, GNB3, EXOSC6, ERAL1, FAM117B, UBE2N, RBM17, DOCK5, DSP, ILF3,
MORF4L1, FYTTD1, HDLBP, ARID1A, BUB3, ROCK2, CCT6A, CCNT1, ZNF516, PARVB, VPS33A, ACTL6A, GATAD2A, ATRX, FUS, MTA2, POLE, RPS6KB2, AURKB, RPS6KA1, PKP3, CNOT12, CDK9, PRKAG1, SNUPN,
ATAD3B, HECW2, SRRM1, HNRNPU, PTGES3, CUL1, NUDC, EIF3I, CTBP2, RB1, SPTAN1, SMARCA2, DOCK1, SPTA1, SF3A1, PAXIP1, UBC, PLRG1, DHX15, HBS1L, NR2F2, COPS3, NR2F6, TUBA3E, SNRPE,
CPSF3, MARK2, BTAF1, CPSF4, MSL3, ELAVL1, COPB1, POLR3E, GPHN, PABPN1, COPB2, TUBGCP2, DYNLL1, SRRM2, RPL8, SMARCC1, RAD50, NOLC1, BRIX1, SRSF6, CWC15, EP300, KNL1, ACTC1, RPS25,
IQGAP1, PRP4K, ELP1, UBN1, VPS33B, TROAP, RAPH1, KIF27, PSMD2, RPL3, ARF4, ABI1, SEC23A, HNRNPA0, UCHL5, RPLP0, NFKB2, AKAP11, RANGAP1, RNF32-DT, PRKDC, RFX1, GSDME, MPP2, NR2C2,
RTCB, LRRC1, SRSF7, ARF5, PSMD11, RBMX, ITPK1, BMAL1, SIPA1L3, NSUN5
